mitochondrion morphogenesis (GO:0070584)
Homo sapiens, miEAA, GO Annotations indirect mature

microRNAs (176):
hsa-miR-1249-5p, hsa-miR-519a-3p, hsa-miR-93-5p, hsa-miR-24-3p, hsa-miR-640, hsa-miR-31-3p, hsa-miR-4651, hsa-miR-548ap-3p, hsa-miR-25-3p, hsa-miR-197-3p, hsa-miR-5192, hsa-miR-6130, hsa-miR-27b-3p, hsa-miR-6133, hsa-miR-4725-3p, hsa-miR-433-3p, hsa-miR-411-5p, hsa-miR-5580-3p, hsa-miR-3663-5p, hsa-miR-1915-3p, hsa-miR-6731-5p, hsa-miR-6745, hsa-miR-548x-5p, hsa-miR-20a-5p, hsa-miR-4708-5p,
hsa-miR-625-5p, hsa-miR-548o-3p, hsa-miR-4430, hsa-miR-122-5p, hsa-miR-6501-5p, hsa-miR-20b-5p, hsa-miR-6790-3p, hsa-miR-200b-3p, hsa-miR-1468-3p, hsa-miR-5698, hsa-miR-1304-3p, hsa-miR-5010-5p, hsa-miR-873-5p, hsa-miR-4770, hsa-miR-301b-3p, hsa-miR-6840-3p, hsa-miR-8064, hsa-miR-6801-5p, hsa-miR-363-3p, hsa-miR-370-3p, hsa-miR-6782-5p, hsa-miR-6088, hsa-miR-4738-3p, hsa-miR-3666, hsa-miR-1307-3p,
hsa-miR-3135b, hsa-let-7b-5p, hsa-miR-6722-5p, hsa-miR-1323, hsa-miR-301a-3p, hsa-miR-5196-5p, hsa-miR-3646, hsa-miR-5589-3p, hsa-miR-3155b, hsa-miR-6131, hsa-miR-320a-3p, hsa-miR-519b-3p, hsa-miR-6764-5p, hsa-miR-5587-5p, hsa-miR-6798-5p, hsa-miR-21-5p, hsa-miR-4533, hsa-miR-7111-5p, hsa-miR-548g-5p, hsa-miR-548t-3p, hsa-miR-4638-5p, hsa-miR-4739, hsa-miR-4728-5p, hsa-miR-149-3p, hsa-miR-5093,
hsa-miR-4506, hsa-miR-519c-3p, hsa-miR-203b-3p, hsa-miR-7158-3p, hsa-miR-4510, hsa-miR-4271, hsa-miR-130a-3p, hsa-miR-6127, hsa-miR-4747-5p, hsa-miR-1275, hsa-miR-4716-5p, hsa-miR-185-5p, hsa-miR-4294, hsa-miR-4693-3p, hsa-miR-3652, hsa-miR-6785-5p, hsa-miR-1289, hsa-miR-4723-5p, hsa-miR-6870-5p, hsa-miR-4534, hsa-miR-136-5p, hsa-miR-4295, hsa-miR-19b-3p, hsa-miR-9500, hsa-miR-92a-3p,
hsa-miR-615-3p, hsa-miR-3155a, hsa-miR-1321, hsa-miR-4772-3p, hsa-miR-92b-3p, hsa-miR-412-3p, hsa-miR-548av-3p, hsa-miR-193b-3p, hsa-miR-186-5p, hsa-miR-106a-3p, hsa-miR-378a-5p, hsa-miR-3198, hsa-miR-6890-3p, hsa-miR-6716-5p, hsa-miR-6129, hsa-miR-155-5p, hsa-miR-4309, hsa-miR-652-3p, hsa-miR-8085, hsa-miR-4694-3p, hsa-miR-548aa, hsa-miR-519d-3p, hsa-miR-6514-5p, hsa-miR-4644, hsa-miR-98-5p,
hsa-miR-7977, hsa-miR-6741-3p, hsa-miR-8082, hsa-miR-4665-5p, hsa-miR-1279, hsa-miR-4726-3p, hsa-miR-4428, hsa-miR-17-5p, hsa-miR-454-3p, hsa-miR-4789-3p, hsa-miR-744-3p, hsa-miR-6780b-5p, hsa-miR-593-5p, hsa-miR-8071, hsa-miR-548aw, hsa-miR-5680, hsa-miR-363-5p, hsa-miR-6760-5p, hsa-miR-4635, hsa-miR-3662, hsa-miR-3127-5p, hsa-miR-484, hsa-miR-548aj-5p, hsa-miR-5000-5p, hsa-miR-6893-3p,
hsa-miR-877-3p, hsa-miR-130b-3p, hsa-miR-367-3p, hsa-miR-4284, hsa-miR-4306, hsa-miR-505-3p, hsa-miR-143-3p, hsa-miR-6797-5p, hsa-miR-6838-3p, hsa-miR-4423-5p, hsa-miR-19a-3p, hsa-miR-200a-3p, hsa-miR-106b-3p, hsa-miR-2467-3p, hsa-miR-6821-3p, hsa-miR-4525, hsa-miR-6505-5p, hsa-miR-4781-3p, hsa-miR-6883-5p, hsa-miR-4756-5p, hsa-miR-608, hsa-miR-106b-5p, hsa-miR-32-5p, hsa-miR-6873-5p, hsa-miR-4680-5p,
hsa-miR-548f-5p
